cyclin d2-cdk4 complex
Homo sapiens, Harmonizome dataset COMPARTMENTS Text-mining Protein Localization Evidence Scores

A protein complex consisting of cyclin D2 and cyclin-dependent kinase 4 (CDK4). Cyclins are characterized by periodicity in protein abundance throughout the cell cycle. Cyclin-dependent kinases represent a family of serine/threonine protein kinases that become active upon binding to a cyclin regulatory partner. (Gene Ontology, GO_0097129)

Set type: cellular component
Association: protein-cellular component associations from automated text-mining of biomedical literature
Measurement: association by text-mining

Genes (18):
- CCND2 (cyclin D2)
- CDK2 (cyclin dependent kinase 2)
- CDK6 (cyclin dependent kinase 6)
- CDKN1B (cyclin dependent kinase inhibitor 1B)
- CDK4 (cyclin dependent kinase 4)
- CDKN1A (cyclin dependent kinase inhibitor 1A)
- CDKN2B (cyclin dependent kinase inhibitor 2B)
- CDKN1C (cyclin dependent kinase inhibitor 1C)
- CDK7 (cyclin dependent kinase 7)
- CCND3 (cyclin D3)
- APC (APC regulator of Wnt signaling pathway)
- TGFB1 (transforming growth factor beta 1)
- RB1 (RB transcriptional corepressor 1)
- MYC (MYC proto-oncogene, bHLH transcription factor)
- FYN (FYN proto-oncogene, Src family tyrosine kinase)
- CD40LG (CD40 ligand)
- IL10 (interleukin 10)
- LCK (LCK proto-oncogene, Src family tyrosine kinase)
